smooth muscle cell differentiation
Macaca mulatta, Gene Ontology annotations

The process in which a relatively unspecialized cell acquires specialized features of a smooth muscle cell; smooth muscle lacks transverse striations in its constituent fibers and are almost always involuntary.

Identifier: GO:0051145
Synonyms: nonstriated muscle cell differentiation
Parent terms: is a muscle cell differentiation
Child terms with annotated genes: enteric smooth muscle cell differentiation (1); vascular associated smooth muscle cell differentiation (12)
Aspect: biological process
Evidence codes: IBA biological aspect of ancestor; IEA electronic annotation

Genes annotated directly (4):
- GATA6 (GATA binding protein 6): involved in, IEA
- MRTFA (myocardin related transcription factor A): involved in, IBA
- MRTFB (myocardin related transcription factor B): involved in, IBA
- MYOCD (myocardin): involved in, IBA; IEA

Further genes annotated to more specific terms (11):
- APLNR (apelin receptor)
- EDNRA (endothelin receptor type A)
- EDNRB (endothelin receptor type B)
- EFEMP2 (EGF containing fibulin extracellular matrix protein 2)
- ENG (endoglin)
- HES1 (hes family bHLH transcription factor 1)
- HEY2 (hes related family bHLH transcription factor with YRPW motif 2)
- MESP1 (mesoderm posterior bHLH transcription factor 1)
- NOTCH1 (notch receptor 1)
- QKI (QKI, KH domain containing RNA binding)
- RAMP2 (receptor activity modifying protein 2)
